Organism: Mus musculus
Source: Alliance of Genome Resources disease annotations
Evidence codes: TAS traceable author statement

Associated genes (1):
- Rad54l (RAD54 like (S. cerevisiae)): implicated, TAS (Rad54l<em1Murr>)

Further genes annotated to more specific terms (11):
- B3glct (beta-3-glucosyltransferase)
- Caprin2 (caprin family member 2)
- Cyp1b1 (cytochrome P450, family 1, subfamily b, polypeptide 1)
- Foxc1 (forkhead box C1)
- Foxe3 (forkhead box E3)
- Pax6 (paired box 6)
- Pitx2 (paired-like homeodomain transcription factor 2)
- Pitx3 (paired-like homeodomain transcription factor 3)
- Pxdn (peroxidasin)
- Tsc1 (TSC complex subunit 1)
- Vsx1 (visual system homeobox 1)

Disease: sclerocornea
A corneal disease in which the cornea blends with sclera, resulting in clouding of the cornea.
Identifier: DOID:0060252
Synonyms: isolated congenital sclerocornea
Parent terms: is a corneal disease
Child terms with annotated genes: anterior segment dysgenesis (11)
